# ventral furrow formation

Organism: Drosophila melanogaster
Source: Gene Ontology annotations
Aspect: biological process
Evidence codes: IGI genetic interaction; IMP mutant phenotype

Formation of a ventral indentation (furrow) from the blastoderm epithelium, which is internalized to form a tube in the interior of the embryo, marking the start of gastrulation.

Genes annotated directly (19):
- trbl (tribbles): involved in, IGI with stg PMID:10850494
- RhoGEF2 (Rho guanine nucleotide exchange factor 2): involved in, IMP PMID:17202187; IMP PMID:9428514
- arm (armadillo): involved in, IMP PMID:15479740
- Prosalpha6 (Proteasome alpha6 subunit): involved in, IMP PMID:18931788
- sna (snail): involved in, IGI with twi PMID:18931788
- Abl (Abl tyrosine kinase): involved in, IMP PMID:17202187
- Traf4 (TNF-receptor-associated factor 4): involved in, IMP PMID:19823683
- T48 (Transcript 48): involved in, IGI with cta PMID:17234948; IMP PMID:17234948
- fog (folded gastrulation): involved in, IMP PMID:8137424
- Irp-1A (Iron regulatory protein 1A): involved in, IMP PMID:18931788
- gd (gastrulation-defective): involved in, IMP (happens during gastrulation) PMID:12493753
- RhoGAP68F (Rho GTPase activating protein at 68F): involved in, IMP PMID:16609869
- twi (twist): involved in, IGI with sna PMID:18931788; IMP PMID:3416836
- Rho1 (Rho1): involved in, IMP PMID:9428514
- ea (easter): involved in, IMP (happens during gastrulation) PMID:12493753
- Z600 (Z600): involved in, IGI with stg PMID:10850494
- Drp1 (Dynamin related protein 1): involved in, IMP PMID:24101729
- wntD (wnt inhibitor of Dorsal): involved in, IMP PMID:15987775
- shg (shotgun): involved in, IMP PMID:20184661

Identifier: GO:0007370
Parent terms: is a anatomical structure formation involved in morphogenesis; part of gastrulation involving germ band extension
Child terms with annotated genes: apical constriction involved in ventral furrow formation (2)
